# SOX5

Organism: Mus musculus
Source: Enrichr library JASPAR PWM Mouse 2025
Set type: genes with a predicted binding motif of a transcription factor near the promoter
Resource: https://jaspar.elixir.no/

Genes (2148):
OR13F1, Clps, Tnpo1, Ifi211, Matn2, Ntrk2, Svopl, Prss2, Ccnb3, Timm21, Tceal9, Gabrg1, Nlrp12, Rnf7, Zwilch, Zzz3, Tpgs1, Or9k2, Chia1, Matk, Dscam, Or4a15, Atat1, Adam7, Fbxo47,
Slamf6, Lratd1, Med12, Zmym1, Creb1, Aspscr1, Clec4d, Or2c1, Gng11, OR5T2, Kif24, TCP10L, Tbc1d31, Acsm1, Rptn, Tmem168, Saal1, Slk, Gprc5d, Unk, Acbd6, Csf2, Rfpl4b, Nlrx1, Slc13a1,
Lalba, Sec14l2, Slc39a2, Gpr174, TNFRSF10D, Rftn2, Cmc4, Pnlip, Cdrt4, Kndc1, Cwc22, Dcun1d1, Chd8, Degs1, Sem1, Zfp775, DCAF8L1, Ppp1r9a, SLC22A9, OR14C36, Pnkd, Ptcra, Kctd14, Tmprss7, Gls2,
Gje1, Fibp, E2f3, Awat1, Fundc1, Frmd7, Myh11, Nrk, Klk6, Gsdmc, Nip7, Plekhs1, Rsph10b, Cdhr3, Rsu1, Carmil3, Rxfp1, Rag2, Phc3, ZNF561, Rab31, Txnip, Nubp2, Ubtfl1, Fbxl15,
Sh3bgrl, Otoa, Schip1, Sell, Srek1ip1, Sh2d1a, Hrnr, Pcdhga8, Pnrc1, OR5H15, Gpr82, Nrdc, Lin7c, Tmem97, Fhip2a, Dusp6, Stmn2, Omd, Fcsk, Capza3, Dnase1l2, Arhgap28, Pcdhb15, Gid8, Rdh16,
Pcdhb16, ZNF160, Sack1a, H2ac4, Ubb, Il1r2, Brd1, Gns, Iqcf6, Sptlc3, Ccdc30, Bcl2a1a, Ccdc198, Adrm1, Akap9, Pcdhga1, Ddx18, Mettl15, Plscr1, Ptrhd1, Shoc1, Zbtb46, Atosa, Akap4, Flnb,
Ypel2, Ahsa1, Or10g9, KRTAP10-11, Ucma, Coro1b, Syne4, Fgb, Dsg1a, Wdr86, Srprb, OR5AC2, OR8K5, Snd1, CST9L, Rtl8c, Ca2, Dhx40, Prrc1, OR4C5, Trim26, Gon7, Trim5, Krt20, Cxcr6,
Hspbp1, Ddx19a, Figla, KRTAP4-5, Zcchc4, Ccdc14, Socs6, Slc25a2, Stk24, Gngt1, Zfp652, Pcdha10, Or56a3, Timmdc1, Nmral1, Ca5b, KRABD1, OR2T7, Sun5, Ift80, Ppp1r3a, Or52n4, Erbin, Fam89b, Mrpl51,
Adcy10, Tmem179b, Agxt2, Csta1, Fpr2, Ube2v2, Sel1l2, Foxr2, Atl3, Ftmt, Majin, Lhx3, Prepl, Zwint, Agtpbp1, Abcb1b, Strada, Gria1, Bglap, Crabp1, Sipa1l3, Brdt, OR4X2, Tchh, Or10g6,
Itgb2, Ankrd40, Ccnyl1, Acaca, Tspan13, Or52b2, Pcdha9, Psma7, Rad21l, Il1b, Ldhal6b, OR13H1, Eif4a3, Vwa2, Lin28a, Vipr2, Mettl9, Rbbp5, Defa6, Cd300c, Spns1, Mrps35, Pdia6, Apex2, MIURF,
Rab5b, ZNF475, Amtn, Dclk1, ZNF121, Pcdha5, Gp2, OR4A16, Hars1, Spata4, Gpr15lg, Mllt10, Actc1, Lgalsl, Uspl1, Xrcc3, Ddx49, Ddx56, RNASE7, Fuca2, Slamf1, Arhgef6, Akr1d1, Akap12, Col4a1,
Iqcj, Ido2, Mdfic2, OR10H2, Spata31h1, Prkd2, OR8G5, Gtf2h1, Pcdhgb2, Ppih, Or4d10, Tektl1, Plppr3, Xtbd1, Cd200r1, Acot1, Zfyve21, Slc5a12, Serinc3, Anapc4, Cfap69, Or6c65, Nr0b2, Acbd7, Cox20,
Ptpn3, LILRB5, KRTAP4-12, Tgfa, Mmp13, Ear3, Glipr1l1, Fam114a2, Sdcbp, Ppm1f, Ist1, Pid1, Os9, Gcc1, Nup210l, Usp7, Adora3, Pex16, Gdi1, Phf10, Nrde2, Pmp2, Ncapg, Jpt2, Gatb,
Pxt1, Tes, Mzb1, Sccpdh, Pdia4, Urm1, Serpina7, Or9g4, Dysf, Or13a1, Asz1, Tstd2, Pbx4, Ice1, Rfc4, Mtrf1, Kcne3, Adck1, Klf12, Myo1f, PPP1R2B, Cd300lg, Tln2, Ugcg, Mustn1,
Zbtb7b, Arhgap19, Or2ag2, Btbd17, Hps5, Slc39a12, Ripply2, Tank, Serpine3, Poglut3, OR8H3, Tas2r146-ps1, Stoml3, Ttll1, TNFAIP8L2-SCNM1, Tti2, Rab38, Dnah8, Cpvl, Mmp12, Slc48a1, A1bg, Fyn, Amn1, Aldh7a1,
Cep162, Spink13, PWWP4, OR2AJ1, Fbxo43, Or9q1, Fndc7, Ext1, Stmnd1, Dele1, Trim38, Fdcsp, Pcdhga5, Liat1, Iqcf1, RNF103-CHMP3, Ccl20, Ubl4a, Pigo, Ifna7, Arl11, Or6f1, Wbp1, Tmem182, Cnot6l,
Slc2a12, Cd55, Wapl, Slc68a1, Ifit3, Sgtb, Ak8, Gpr52, Cd300lf, Or3a1, Bsdc1, Or52r1, DYNLT1, Cfdp1, Spam1, Ubash3b, Acad10, TMSB4Y, Cxcl3, Spon1, Notch1, Cenpp, Cep97, Lancl2, Jup,
Hif1an, Serpina5, Acta2, Piwil4, Pls1, BOLA2B, Zfp90, Smarcad1, Cxcl12, Pcdhb12, Pde7a, Ddx27, Milr1, Eif5, Npas3, Wdfy1, Cers1, Jarid2, Ccr1, Thnsl1, Lrig3, Cfap210, Rnpep, Tmco2, Zbp1,
DGCR6L, Dguok, Gadl1, Mfap3, Tm7sf2, Or10a3, Tada2a, Btg2, Ncam1, Sgk3, Gtsf1l, Abcc9, Arhgap29, B2m, Pygl, Ldhd, CTAG1B, Jcad, Gatad1, Psma4, Mto1, Pcdha2, Cct2, Actl7a, Or6c76,
Dcakd, Gmnc, Mycbp2, Alox5ap, Lrrc34, CES2, Tcea1, OR7D4, Pcdhga3, Marcks, Jagn1, Fbxl5, Srsf5, Ucp2, Krtap15-1, Fstl1, Nedd1, Ribc2, Rnf122, Cd226, Pkd1l3, Or56b2, Spata45, Gstm1, Or10g3,
Rbbp9, Nyx, Cdc20b, Ankef1, Ube2e2, Dapl1, Rrs1, TAS2R10, Agr2, Kat2b, Sectm1b, Saxo1, Ssr3, Slc22a14, Hspb6, Rpgrip1l, Fsip2, Hspa5, Txnl4b, Tmem63c, Ppargc1a, MBD3L5, Dnajc22, Clec2d, Piga,
Sdc1, Prkcb, Tmem62, Cer1, Rfc2, Pim3, Herpud2, Pkd2l2, Cdh19, Psmb3, Nipsnap3a, Pcdhb3, Kctd13, Dido1, Samd3, DEFB113, Nampt, Trmt11, Or6c6, Trpv2, Soat1, Larp1, Leng8, Crb1, Tmem239,
Or10ad1, Atp6v0d2, L2hgdh, Sp2, Mki67, Mylk4, Dusp28, Adgb, Wdr75, Nfib, Or56a4, Fto, Lrif1, Lrig1, Mettl22, Or4k15, Ca14, Tbc1d21, Tcf7l2, Fyb1, OR5J2, Ehf, Klhl4, Aqp4, Crisp3,
ZNF25, Zswim7, Dnase1l3, Pcdha8, Fchsd2, Srsf10, SPATA31F1, Dsg4, Cd209b, Rnf24, Agxt, Krtap3-3, Slc15a2, Sdhc, OR2AK2, OR14A2, OR52E6, Dstn, Cldn20, Prdx5, Flad1, Camkmt, Kcnk13, Ifit2, Serpinb12,
Vps72, Anxa13, Pgbd1, REG1B, Or5v1, Mlc1, Nlrp9b, LY6S, Zfp532, Thg1l, Phospho2, Pias2, Ccdc190, Ttc39c, Gja10, Prl, Mrgprx1, Slc2a2, Klhl28, Ahcy, Pnma5, Cd96, Cd207, Or8d2, Tmeff2,
Cpxcr1, Arl6ip5, Baz2a, Aldh3b2, Catsperq, Pou2af2, P2rx7, Champ1, Fkbp11, Spcs2, Actl6a, OR5T3, Nme4, Atg14, Atg2a, Parp16, Cmpk1, Psmd4, Brms1l, Mycl, Msantd4, TAAR8, Calcrl, Rgs20, Ankrd16,
Fgl2, Mrpl53, Tmem35b, H4C15, Tslp, Srbd1, Ptpmt1, Uba7, Mterf2, Pld6, Mphosph9, Nkx2-3, Nlrp10, Alg13, Rab1a, Mfn1, Swt1, Phka2, Ints2, Slc25a31, Lgsn, Golt1a, Tfap2b, Llph, Spmip8,
Crisp1, Jade1, Galnt11, Tex10, Minar2, Polk, VN1R4, Antxrl, Tmem167, Cacna1d, Hint3, Cimip6, Adhfe1, Pym1, Mpeg1, Tlr1, Pcdhb5, Mapre2, Or6c2, Macc1, METTL2B, Lrguk, Fcrl1, Or1n1, Lipm,
Xbp1, Or6c70, Ddx39a, Qtrt2, Rep15, Dpep2, Chac2, Prxl2a, Lmtk3, Med4, HLA-DQB2, Bbs9, Plppr5, Abcc12, Chn1, Mrpl44, DEFB105B, Leap2, Rab33b, Or5b21, Zfp518b, Tafa2, Nceh1, Arrdc3, CYP4F12,
ALPP, Fcmr, Prss53, Tecrl, Tgm4, Smox, Arhgap42, Haus3, Selenok, Pex26, Or2y1, Pqbp1, Marcol, Ap1b1, Hfe, Dlc1, Tac4, Soat2, Ccl28, Ccdc180, Polr1a, Prokr2, Tfec, Slc9a7, Zfp287,
Sh2d4b, Naalad2, Lin7a, Wscd1, Uqcrc1, Or13g1, Slc6a20b, Med22, SLCO1B1, Or5d3, Xkr7, Ostc, Nox3, Lasp1, Omg, Rlig1, Zfp541, Ttc9b, Ei24, Zan, Aoc1, Abcc2, Ak4, Faim, Ndufb2,
Spmip4, Pum1, Atg4d, Or2h1, Sacs, Rnasel, Rbis, Kcnmb3, Tmem278, Trim61, Or8u3, Helq, Cdh12, Arf5, Glis3, SLCO1A2, Dok5, Cimip4, Pfdn5, Or4s2, OR5L1, Gsto2, Dmac2, Pmp22, Arih2,
Or10v1, Xxylt1, Ccdc170, Gphb5, Hspb9, Lim2, Banf2, Otud7b, Rab27b, Ccdc192, Or11h7, Nras, Actbl2, Ppp4r3c1, Cpa4, Magix, Pias1, Or4f6, Aprt, Olfm3, Meak7, Or2a25, Ang, Taf1a, Gzmb,
Tyro3, Gosr2, Or2a14, SIAH1, OPN1MW3, Rnaseh1, Lyst, Dnah1, UGT1A3, Rplp1, PRR23B, Zfp30, Rprd2, Lrrc31, Adamdec1, Pnma8a, Tssk4, Epyc, Serpinb5, Agfg2, Rida, Trim59, Ankrd22, Olfml2b, Svs3a,
Tm4sf20, Or6c3, Capn12, Pram1, Muc20, Ska1, Rnase4, Phtf2, Tead2, Ankrd40cl, Tex101, OR7G2, Mtfr1, Dmtf1, Yipf4, Litafd, Erlin2, Pikfyve, Ppy, Cpsf3, Rora, Adat1, Selenoi, Pde6a, Alx1,
Pkn1, Myo1a, Or5a1, Sycp2, Pcdhb7, Il36rn, Hmox1, DEFB103B, Sgo1, DEFB110, Cngb3, OR51T1, SCGB2A1, Psmc3ip, OR7G3, Ppef1, Pcyt1b, Kdm4a, Dmrta1, Hnf1b, Pik3cg, Dars2, Inka2, ZNF292, Ubxn4,
B4galt7, Gripap1, Spryd7, Pcdha4, Galp, Rala, Tdp2, Rad51, Septin14, Pld3, Gramd1b, Il17d, Or5b3, Lcn9, Smco2, Teddm1a, Mettl27, Ebpl, Zc2hc1a, Lonp2, Knl1, Kpna2, Kcnh8, RBMXL3, Zfp445,
Creg1, Corin, Tspan3, Pias4, Mapk8, Cldn2, Potefam1, Oxa1l, Scn3a, Arl14, Tbce, Ibsp, Cdk16, Gtf3c1, HBA2, Casd1, Prdm4, Spink14, Eif4ebp2, Ugt2a1, CLCA4, Kif18a, Rnf111, Hspa9, Fn3k,
Nfam1, Hnrnpab, Dmbt1, Or10a4, ZNF397, Spsb3, Cst3, CYP4F8, Top3b, Cytip, Upp1, Cmc2, Mrpl13, Ocrl, Chrna1, Tmem205, OR2A1, Nln, Or51e2, Spag16, Slc7a8, Msantd5, C4a, Nfs1, Tm2d1,
OR2A4, Adam29, Kng1, Krtap27-1, Nnmt, Dhx15, Srl, Phf21b, Mfap1a, Pkd1l1, CYP2A7, Obp2b, Pdcl3, Cd209a, Pate3, SLCO6A1, Slx9, Ddi2, Pdss1, M6pr, Tbcd, CLEC4C, Acod1, Smim9, Zfp697,
OR10AG1, Dera, Actrt1, Serpina9, C2cd3, Veph1, Pcdhgb7, Mroh2b, Nopchap1, KHDC1L, Apmap, Snf8, Or4c15, SUPT20HL2, Anxa2, OR1I1, Cd86, Il7r, Cep72, Ppp1r12a, Nr2c2, Arhgef11, Kcnj5, Suclg1, Ermn,
OR4C6, Sltm, Exosc10, Gimap6, Spag6, KRTAP4-3, Spmip10, Drd3, Or4k2, Cfhr1, LYZL2, Or1b1, VN1R5, Smc1b, Sntn, Ppp1ca, Or4a47, Abca1, Or4c12, Sf3a1, Ttc4, ZNF34, ST20-MTHFS, Mpp3, Or4b1,
Synj2bp, Spink6, Elfn1, Wdr55, Foxi2, Lysmd1, Klhl40, Vwa5b1, Igsf6, Klk1, Gsdma, Styx, Jrk, Or4c11, Rpl35, Ivd, Prss56, Zdhhc9, Jhy, Tra2b, Scgb3a2, Otor, Mia, Gprin1, Tbx15, Polrmt,
Odad2, Hecw1, SERPINA1, Alas2, Or8k1, Enam, Boc, Lsm5, Fbxw2, TRIM6-TRIM34, Anpep, Spmip5, Or5m9, Cldn10, Ndufa9, Cpb2, Manea, Wdr83, Pinx1, Lcp2, Ino80b, Lrrc58, Pvrig, Thoc5, Or52h1,
Vps41, Frmd3, ZNF483, Gzmk, Camk1g, Magea10, Ubr7, Ptger2, Taf7, Ugt1a7c, Lrfn3, Sox17, Cp, Fam98a, Spint4, Tal1, Bpnt1, Cwf19l1, Stk4, Wfdc13, Dgat2l6, Pgk2, RBAK-RBAKDN, Ptp4a1, Slc34a2,
Hsd3b1, Srrm4, Gpc2, Shb, Xcl1, Cep170, Ccdc117, Rmdn2, Tmem156, Cox5b, Slamf9, Dgkb, Mapk6, Znhit3, Mx1, Cdk5rap2, Scn2a, Tmod1, Eda2r, Smim22, Myh1, Idh3b, Dsg3, Ifne, Srgn,
Tyw2, Dusp18, Slc18a2, Tceal1, Tmem61, Glra2, Zbtb17, Fzr1, Casq2, Adarb2, Aif1, Ntaq1, Mtmr12, Srp54a, Ugt3a2, Tlr3, Insr, SULT1C4, HLA-DRB5, Fcer2a, Vegfd, Gpr37, Noxred1, Flywch1, Stard3,
Lrmda, Chmp1b, Prss21, H2bc13, Mpzl2, Or51q1, Gpr180, Tnfsf8, Ets1, Nlrp14, Htr1a, Prrg4, Or52d1, Zbtb14, Gen1, Cops3, Esco2, Smn1, OR4C45, Phyh, Cd59a, Rab9b, Ankrd37, Ube2e3, Cfap73,
Ctss, ZNF429, Gphn, Rtp4, Tmem115, Or5d14, Mmp7, Trim2, Sh3rf2, Cela2a, Card6, Trub1, Dync2i2, Or9i1, Fabp2, Or5d18, Rin3, Mettl24, Psmd12, Hdac9, Eif5a2, Spmip3, TAS2R60, Prorp, Krt19,
Syt7, Six5, Slc36a3, Kera, Klhl38, Gmfb, Snn, Dpy19l4, Fer1l6, Clcn6, Ncapd2, Tg, Abcb8, Gbp4, Ccdc186, Phc1, Gpm6b, Fam3b, Pigu, Nprl3, Zfp212, Eif4enif1, H2ap, ERVFRD-1, Hamp,
Diaph2, Rps6ka3, Pcdhb4, Pitrm1, Dmap1, Nck2, OR1A2, Ogt, Mageb2, Eif4ebp1, Cenpl, OR2T5, Ccl27a, Ciao3, FAM9B, Krtap11-1, Actr5, Ptpn6, Atp6v1h, OR4C16, Or10q1, Stag3, OR8S1, Wwp2, Prlr,
Pdcd1lg2, Styk1, Slc6a4, Ms4a5, Abhd10, Ttll10, Aldh8a1, Mxd1, Tmem175, Or5as1, Uchl3, Tex52, Cyp19a1, Vrk1, Agtr2, Adgrb3, Sprr3, Akap14, Naa40, Crispld1, Ghrhr, Hdhd2, Slamf7, SERPINA3, Clec5a,
Gpr171, Apool, Cxcl5, Slc36a4, Lif, Lifr, Ccr6, Maged1, Or8b12, Nlrp4e, Or52a5, Sycp3, Ppp6r3, Fat3, Mtrfr, Sult2a1, Vipas39, A1cf, Rnf114, Lctl, Terf2, Parp1, Klhl31, Slc18b1, Or56b1, Erich6b,
Ces1g, Stk39, Hsf2, Slc38a5, Aspm, Fbh1, Wdr17, Cdr2, Zmat4, Senp2, DEFB130B, Nop56, Or2l13, Vpreb1a, Kctd15, Gbp6, Cfap95, N4bp2l1, Ccdc172, Ccni, Or52n2, Spata31g1, Lrp10, Mpzl1, Musk,
Or51f2, Or2w3, Frmpd3, Tmem123, Vwa5a, Trim23, Dhx34, SLC60A2, Or13d1, Slc7a11, SSX4B, Ttr, Psmd8, Mmp17, Zpld1, Or6s1, Usp6nl, Sfrp4, Hopx, Uba2, Uba1, Tmem232, Or6c1, Slc38a1, Aldh1a1, Sir2l1,
Trim45, Tmem236, Cdh15, Zfp36, Cep57l1, Flt4, C1QTNF9B, Mrpl11, Pgghg, Lmo4, Crygs, KIF4A, Cdc123, Wdr70, Rps16, Sppl2a, DEFB4B, Polr1b, Klhl35, St7l, Mims1, Sult1b1, Uso1, Gabrb1, Trpc5,
Or51f1, Tktl1, Gal3st3, Foxo4, Tcof1, Nme5, Ddah1, Thsd7a, Rnf128, Fhl2, Smc6, Bpifa1, Cdhr4, Samsn1, Haus4, Trat1, Vps11, Dhx38, Trib2, Tmem252, Tfeb, Frk, Akap3, Rnf223, Mageb6-ps,
Rbmxl1, Ttf2, Ciroz, Aspn, Ccdc66, Tert, Agbl2, Agap1, Or52e4, CYP2C18, Adcyap1r1, Ccdc54, Cbr1, Xdh, Thsd8, Btn1a1, Borcs5, Mageb16, Pp2d1, Vps29, OR51C1, Slpi, Dnajc5, Rictor, Ect2,
Gml, Selenop, Selenbp1, Cog8, Rbm19, UTP14C, Elovl5, SLFN12L, Nol12, Tmigd1, Cd53, Krt5, Cfap107, Dnase2b, Cks1b, Tmem223, Rrp1b, LPA, Mrps15, Timm17b, Pex2, TAS2R13, Specc1, Sstr5, Ifitm5,
Smc5, Zscan5b, Cd79a, Or2k2, OR5K2, Nr2e3, Or8d1, Gpr31, Lamp1, H1f1, Crisp2, Lhcgr, Slc27a2, S100a9, Ccdc28a, Ube2b, Tmem131l, Ms4a3, Ttc8, Osbpl1a, Hsd17b12, Myo5b, OR5M1, LOC107987479, Sapcd1,
DNAH7, Telo2, Pdgfra, Wdr54, Pmepa1, Eif1ax, Pimreg, SERF1A, Fbxo38, Tmem126a, Col27a1, Cpne2, Trabd, Aadacl4, Chordc1, Coasy, Colq, Zbtb7a, Rbm47, Psmd6, Ifit1bl2, CCL21, Vps45, Ccn6, Trim43b,
Or10s1, Or4d6, TCL1B, Lce1m, Ift70b, Tmem26, Wasf2, Acot13, Or6b1, Lpo, Tspan15, ZNG1F, Nlrp1a, Cxadr, Huwe1, Srfbp1, Sap30bp, Med28, Sox6, Tmem109, Oas1b, Or5k3, Ttc39a, Pcdhgb6, Aqr,
Lats1, Clec3a, Angel1, Gnptab, Morc1, Rad9b, Ggt6, Elac2, GRAPL, Gorasp2, Gdf2, Pigr, Pecam1, Dpt, Tmbim1, Ddx39b, Glmn, Il18r1, Actrt2, Hemk2, Tmem72, SERPINB3, Arl9, Sesn3, Snrpn,
RBMY1D, Snrnp27, Trim16, OR51V1, Or51l1, Ebag9, Ccl11, Pom121l12, Cep135, Phldb2, Scaf8, Sumf1, Dclre1c, Slc22a13, Gak, Akr1b10, Pcdhgb5, Naa35, Atp6v1b1, Csrp1, Plaur, Pcdhb11, Opn5, Csgalnact1, Tlcd3b,
Prelid2, Rb1cc1, Spata21, Csf3r, Abcg1, Wdsub1, Apcs, Rnase1, Lysmd3, Plod3, Abca4, Or52j3, SPDYE21, Nxpe2, Adgra1, Adgrf3, Colgalt1, Eci2, Dipk1c, Tcf20, N4bp2, Galc, Nol8, Slc12a3, Ccnh,
Mpz, Btf3l4, Rpusd4, Cldn4, Acad9, Asb5, Ccdc150, Etv3, Or5al1, Cep44, Clec10a, Or10a2, Epha7, Glyr1, Llgl1, HLA-DMB, OR7G1, Gpr34, Mbd5, Arsj, Rgsl1, Vwa3b, Nupr1, Atg4a, Rnase9,
Bpi, Peli1, Mpzl3, Rhot2, Clip2, Chrne, ZNF780A, Rpe65, Rnf2, Tmigd3, Mgam2-ps, Bmerb1, Taar9, Nupr2, TAS2R3, Clrn1, Txlna, Exoc2, KRTAP13-3, Med23, Gpr65, Shc1, Rgs2, Commd3, Tgfbrap1,
Sirt6, Gtpbp10, Or1s2, C4bp, Aldh3a1, Or8k3, Ascc3, Sbf2, Smpdl3a, Lsg1, Tspyl4, Rps14, Bbof1, Actl9, Zfp239, Tent5d, Smim30, Morn4, Pzp2, Ces4a, Nmt1, Or8d4, Bcar1, Fsd2, SPINK9,
Ifnk, Lpgat1, Galr2, Kif5b, Cnga2, Dmac2l, Golph3l, CLDN34, Capza2, Ctsf, Ccdc154, H2ab2, Map4k5, Arfgap1, Nfatc4, Plaat3, Fabp9, Tdrd1, Acp3, Aif1l, Phf11, Pibf1, Sst, Ifng, Coch,
Spink5, Spop, Enthd1, MUC3B, Rnmt, Pot1a, Ywhah, Ptprc, Hspa12a, Magel2, Dlx3, Tmc1, Fbn2, Rbbp8, Nxt2, Cdca3, Eqtn, Tmt1a, Or2at4, Vgll1, Zbtb40, Cpa1, Hc, Armc3, Mid2,
Pacrgl, Tm4sf4, Tubgcp5, Tfip11, Wdr11, Mrpl1, H2al3, INS, Serpinb6a, Yipf7, Gpx1, Hsph1, Dut, Ccdc159, OR7E24, Fancl, Pogz, Ccm2, ZNF724, Or6n2, Ikbkb, Ctnnbl1, Ckap2, Tlr8, LOC112694756,
Slc38a2, Asic5, Il1a, Hycc2, Siae, Enpp6, OR5P2, Atp8a1, Grn, Dram1, Aurkc, Smc4, Otol1, Or4d2, Mdh1b, Proser3, Zscan18, Cfap58, Atg9b, Chst7, Tspan32, Mrpl9, ZNF266, Zkscan4, Ttll13,
Or8b3, Adgrg7, Or10x1, Apol7a, Rinl, ZNF558, Mnd1, Dennd4a, Zfp422, Tspan11, Tlr7, Cylc1, Sema3e, Odf1, Bmp3, Xrcc4, Nt5c3, Mms19, Ptrh2, Or4d1, Myo5a, Ttc23l, Sec31a, Zbtb32, Iqub,
Paip2b, Gipc1, Arhgef18, Atoh7, Syn2, Or5an1, Pla2g12a, Stt3a, Or51e1, Sf1, Rsrp1, E2f2, Slc25a53, Rhog, Rpl7a, Ccdc157, Nrp2, Pef1, Syne1, C8a, Gstm2, Cabs1, Dct, FTL, Lsm4,
Rabl2, G6pc3, Vldlr, Poln, Hsd17b14, Kif2c, Dalrd3, KIR2DL4, Or5i1, Pif1, MS4A6A, Emcn, Gpld1, Mbd4, Aspa, Tekt1, Pam16, Filip1, Nox1, Lmnb1, Sod3, Tshr, Mtbp, Thoc2, Klrb1,
Ipo8, Ppme1, Or6b3, MSANTD3-TMEFF1, ZNF845, Ccdc112, Rsbn1, Cpsf1, Gtf3c4, PYDC1, F12, Lgals3, Vsig10l2, Slc29a2, Vapb, ISOC2, Klf7, Prodh2, Zfp354c, Hcst, Acrv1, Cntn6, Krtap26-1, Kif4-ps, As3mt,
Adam20, Tnn, Myh7, Wrn, Ctsc, Adar, Rbm4b, Trpv3, Ccl8, Psme1, Ints4, Chchd4, B3gnt3, Ctso, Rbm7, Chrm1, Dact3, B3galt2, ZNF233, Angptl1, Btbd3, Spata22, Garin3, Xiap, Cpped1,
PRAMEF7, ZNF420, Zfyve1, Or5b12, Ubd, ZNF510, Tmem176b, Or6c75, B9d1, Lmod2, Ehd1, Eno4, Cimip2c, Nudt5, Trpc4ap, Erich2, Ccdc90b, Csn1s1, Map3k7, Fmo4, Crtc1, Or9a2, Mgp, GUCA1ANB-GUCA1A, Vsnl1,
Golga3, Pcmt1, Fyco1, Pwwp3b, Prr5l, Eif3j1, Sfta2, Col4a2, Pierce1, CYP3A5, Tbc1d32, OR5F1, Zc3h14, Vstm4, Cdk2ap1, Gars1, Ca6, Ubr1, Cpt1b, Lca5, Bpifa3, Trp53rkb, Ndfip2, Foxl1, Lrrc19,
Dlec1, Ankub1, Atxn3, Brcc3, Tmem106b, Plppr2, Lipt1, KRTAP13-2, Cdc5l, Frem1, Dnaaf6, Rab5a, OR4C46, Pir, Ifnl2, Clrn3, Serpinb9, Gnal, Erich3, Pasd1, Mms22l, Pgk1, Pcdhga4, Pcdhb6, OR56B4,
Ctxnd1, Ogn, Mrpl45, Cfp, Dbx1, Clcn1, Mgam, Chodl, Gnl3, Or8a1, Psmd2, Sec23a, Dnajb13, Trim42, Elf5, Mbd3l1, Or4f17, Lclat1, Romo1, OR5K4, Dnmt3b, Lair1, Sirpb1a, Sfxn1, Katnip,
Or51b6, Pmpcb, Angptl3, Ca1, Smim10l1, Eif4e2, Cxcl10, Pbrm1, Alyref, F2rl2, Pter, Cul4b, Nom1, Pdzd9, Acoxl, Jchain, Or1d2, Cog2, NT5C1B-RDH14, Gjd2, Slc24a5, Hectd3, Ttc36, Capza1, Jkamp,
Tex38, Pcdhb9, Matn1, Plcxd3, Lzts1, Trmu, Rad23a, Klk9, Pcsk1, Atp5if1, HBE1, Serbp1, Havcr1, AQP12B, Lipf, MMP23B, Riox2, Igfbp1, SPIN2B, CT45A10, Rpusd2, Wdr83os, Usp5, Fndc9, Isca1,
Nnt, Cd247, Psmg1, Or2d3, Mrps24, Rbmx2, OR4X1, Mageb18, Exph5, Mrps18c, Drg2, Bbox1, Kifc3, Dpy19l2, Klrc1, OR8G3, Epc1, E2f7, Flg, Chrm2, Slc17a5, Impg2, Tjap1, Col9a1, Tnfsf9,
Creb3l4, Cpeb3, BUB1B-PAK6, Cul2, OR7A17, Kctd1, Dlx6, Or2a12, Trmt10c, Ubqln1, Prr11, Kcnj13, Cic, Mns1, TAS2R14, Spag4, Vezt, Fbxo8, Mybpc1, Epgn, OR10H3, Pmel, OR12D3, Stx18, Myef2,
Fbxw20, Epcip, Pla2g4c, Crls1, Adss2, Tspan10, Alkbh8, Pigt, C1ql3, Ndufs7, Ptgr2, Cela1, Tm2d3, Sco2, Aadacl2, Pidd1, Tmem207, Slc28a2, Togaram1, Bend5
